microRNA set: cation homeostasis
Species: Mus musculus
Database: miEAA, miRPathDB GO Biological process mature

microRNAs (6):
- mmu-miR-27a-5p
- mmu-miR-3073a-3p
- mmu-miR-3074-1-3p
- mmu-miR-466b-5p
- mmu-miR-466c-5p
- mmu-miR-466o-5p
